Organism: Homo sapiens
Source: ChEA3 tissue library, upper GI
Content: genes co-expressed with the factor in samples of this tissue

Co-expressed genes (300):
TULP2, DUTP2, SMARCE1P5, AC009500.2, GHC-1077H7.2, AC009961.5, RPL39P40, DUSP12P1, RP11-430G17.1, RP11-807E13.3, RP11-353J17.3, RPL32P1, ENPP7P12, MRPL42P6, HSBP1P1, TRIM51JP, MTND1P31, CTC-431G16.3, THEM7P, RBBP8P1, RP11-206P5.1, AL133475.1, OR6C70, AC006115.6, CRYGEP,
RP11-718M20.5, TRHR, GALR3, RP11-166N6.1, RP11-321A17.3, RP3-388M5.8, HSPE1P28, TEX55, AC009237.5, RP11-401E14.3, RP11-790J24.2, AC007881.4, BCRP5, RP11-681L4.1, CTD-3107M8.2, HMGB1P30, HMGB1P16, CLDN8, TRAV38-2DV8, RP11-562A8.1, NDUFB4P8, RP11-549L6.2, FTH1P25, FCN3, RP4-591B8.2,
UFSP1, OR5J7P, GOLGA2P6, CYP2C61P, OR1D2, RPL3P13, AC006133.3, RP5-1163L11.2, AKAP17BP, TLR9, LINC03041, AADACP1, MTCO3P4, KIF18BP1, PTCHD3P3, DIO1, RFPL4AP3, C10orf90, RP11-792A8.1, LA16C-306E5.1, CCL15-CCL14, BOLA2P2, RP1-188K17.2, H2AC10P, AGGF1P5,
RP11-626I20.2, DEFB4A, TIMP4, RP11-712B9.5, KRT18P52, AC108059.4, GSTA3, CDH20, BOLA2P3, AC074121.4, OMG, RP11-795H16.2, USP12PX, MARK2P6, DEFB4B, RP11-220H4.2, PRAMEF25, MRPL42P2, RP11-120K18.3, CH17-140K24.8, RP11-331F4.1, FABP6, WDR38, CROCC2, CCNP,
VTI1BP1, RP11-452D12.1, CTAGE6, CNGA4, SFR1P1, NPM1P49, MTND5P16, H2AB3, ACRBP, RPL31P47, FTLP8, RP11-420L9.2, RP11-440D17.2, RP11-655M14.14, RP11-52I18.1, RP11-398A8.2, GSTO3P, RP11-521C10.1, MCEMP1, SEPTIN14P8, RP11-489M13.1, MTCO1P3, RPL7P4, RP11-398J16.1, MTND6P6,
SPANXN4, OR7E117P, SNAP23P1, RNF151, SYNGR4, NDUFB8P2, DNAH5, FCGR1BP, ATP5PBP3, IZUMO4, TSPYL6, RPL12P3, ERICH3, ABCB11, TMEM244, AC009237.6, ELOCP21, TRIM10, RP11-58H15.3, PPIAP1, RP11-138H8.4, TSPAN1, SPSB2, MED6P1, NEK10,
RP11-1113L8.6, CFAP100, RP11-108N13.1, CHCHD2P4, TTC23L, SEPTIN7P9, RP11-326L17.1, RP11-294J22.5, AVPR1B, CUBNP3, AC108448.2, TPPP3, NCOR1P3, CCL20, RP11-440D17.1, RP13-672B3.2, RP11-426K3.1, RHEBL1, AC009474.2, RNF152, RP11-338N12.1, RP11-435P24.2, HOATZ, RP11-612J15.3, TRAV19,
RP5-966M1.7, H1-6, PIERCE1, CFAP144, CCL17, FGF16, RP11-195C7.2, RP11-728C8.1, RP11-14K2.1, RP11-609L3.2, ABCB10P4, CICP12, BCRP6, AMZ2P2, AC073325.2, PPIAP2, MTND3P25, RP4-798A17.5, ASB9P1, RHEBP3, RP11-399D15.1, RPS26P2, RP11-291L19.1, DPPA3P2, DSEL,
FANK1, MORN5, RPL23AP6, OXGR1, BIRC7, CP, ATP5MC1P4, RP11-439I14.1, SLC6A13, OR51B6, SPATA18, SEZ6, INPP5F, FGF12, STOML3, AC073610.5, CTD-2104P17.1, RP11-744D14.1, C12orf71, CPZ, DYNLRB2, RP3-481F12.1, C7orf57, CCDC190, AC005014.5,
BTC, P2RX6P, RP3-382I10.3, KDELR3, RGS12, RP11-702C7.1, RPS14P4, RBM17P2, RP11-331N16.1, TMEM95, MTND5P40, HNRNPCP4, RP11-1053O12.1, KLRC2, RPS26P43, CRIP1P4, RPS27P14, KRT222, NDUFB4P9, TDRD5, SPMIP6, SNRPGP3, FRMPD2, TRAV16, RP11-720N19.1,
CYCSP35, DRC1, FBXW9, OR7E91P, CFAP95, AKAP14, TSPAN19, SMIM22, MTRNR2L9, DCUN1D3, HMGB1P18, RP1-249H1.3, RP11-325P15.2, ROPN1L, DNAJB5P1, MTND4LP19, COPS8P2, EEF1A1P41, SNTN, MYL6P5, FAM81B, CNKSR2, ALG1L5P, RPS26P35, OR2M3,
RP11-639F1.1, RP11-715G15.2, C6orf118, RP11-446E9.1, CTC-428G20.1, MS4A8, CFAP276, OFD1P15Y, MIX23, CST6, RPL39P, TBC1D3, AC243945.1, NPM1P30, RP11-402L5.2, C6, TMCO2, LCN2, CCDC170, MFRP, CTF2P, PUDPP2, GPR39, TCN1, MICOS10P3

Transcription factor: ZNF474 (zinc finger protein 474)
